# PMC10319845-mmc5.xlsx-231 siE siRA siRB down-siRelA Down siEZH2 Down

Organism: Homo sapiens
Source: Enrichr library Rummagene signatures
Set type: gene sets mined from supplementary tables of open-access papers
Resource: https://rummagene.com/

Labelled down (304):
ADAMTS6, ADCY3, ADGRG6, ADM, AEN, AGPAT5, ANGEL2, ANKRD1, ANKRD27, ANKRD33B, AP1AR, AP3M2, ARL4A, ATF1, ATF4, B3GALNT2, BCAT1, BCCIP, BICD2, BIRC2, BIRC3, BNIP2, BYSL, BZW2, C1QBP,
C2CD2L, CAD, CAMSAP1, CCDC86, CCN2, CCNC, CCNH, CCT4, CCT7, CCT8, CD83, CDC37, CDCA5, CDCA7L, CDK2, CENPU, CHERP, CHMP1B, CLCN4, CLCN7, CPSF7, CRCP, CRY1, CSF2, CSNK2A1,
CSNK2A3, CTH, CTPS1, DAP3, DAZAP1, DDX18, DDX21, DENR, DHCR7, DKC1, DKK1, DNAJC5, DNAJC9, DPM1, E2F4, EBNA1BP2, EEF2, EHD4, EIF1, EIF2B3, EIF2S2, EIF4H, EIF5, EIF5B, ENOPH1,
EPOP, ERN1, ETF1, EVI2A, EXOSC5, EXOSC9, FANCI, FARSA, FAT3, FEN1, FRMD6, FRS2, G3BP1, GAR1, GART, GATAD2A, GEMIN4, GGCT, GID8, GJA1, GMEB2, GNPNAT1, GOT2, GPATCH8, GRPEL1,
GRWD1, GTPBP4, HAUS2, HDGF, HNRNPA0, HNRNPAB, HNRNPC, HNRNPCL1, HNRNPCL2, HNRNPCL4, HNRNPD, HOXB9, HPS5, HSP90AB1, HSP90AB3P, IFRD2, IL11, IL24, INPP5A, INSIG1, IPO7, ISOC1, IVNS1ABP, KCTD5, KCTD9,
KPNA4, KPNB1, LAS1L, LDHA, LIN7C, LRATD2, LYAR, LZIC, MAFF, MAT2A, MBD4, MCL1, MCM2, MCM3, MCM7, MDM2, ME2, METTL2A, METTL2B, MFAP3, MFN1, MFN2, MIMS1, MMGT1, MOSPD1,
MPHOSPH6, MPV17L2, MRM2, MRPL11, MRPL3, MRPL4, MTHFD1, MTHFD2, MTX3, MYBBP1A, NAT10, NEK7, NEMP1, NFKB1, NFKB2, NFKBIB, NFKBIE, NIP7, NIPA1, NOC3L, NOCT, NOL6, NOLC1, NOP14, NOP16,
NPM1, NSUN2, NUCLEOLIN, NUDCD1, NUDT21, NUP188, NUP205, NUP88, NUP93, OAZ2, ODC1, P3H2, PA2G4, PCNX4, PDE8A, PDHX, PDXDC1, PDXDC2P, PDXP, PES1, PFKFB3, PHB2, PHF5A, PIGA, PIM3,
PIP5K1A, PITPNB, PLA2G12A, PMAIP1, POLR1E, POLR2H, POLR3C, POM121, POM121B, POM121C, PPFIA1, PPIF, PPME1, PPP1R15A, PPP1R15B, PPTC7, PRPF19, PRPS2, PSMC3IP, PSME3, PTDSS1, PUM1, PUM3, PURB, PUS7,
PVR, PYGL, RBBP4, RBM12, RCC1, RIOK1, RPF2, RPIA, RPL10A, RRP9, RSL24D1, RUVBL1, SAA1, SAA2, SART3, SEC23B, SKP1, SLC12A2, SLC1A5, SLC25A22, SLC25A33, SLC41A1, SLC7A2, SMARCA5, SMG9,
SNRPD3, SNRPE, SOCS3, SPAG1, SPRTN, SRF, SSRP1, STRN4, STX7, SYNCRIP, TAB2, TAF9B, TARS1, TFRC, TIMCC, TIMM50, TMEM106C, TMEM138, TMEM64, TMEM9B, TOMM20, TOMM40, TOP1, TRA2B, TRMT61A,
TSN, TSR2, TTF2, TUG1, TWNK, UBA2, UBIAD1, UNG, UNKL, URB2, UTP4, VPS37B, WDR3, WDR36, WDR43, WRN, WSB2, WWC1, XPO7, XRCC2, YARS1, YDJC, YRDC, ZBTB35, ZFAND3,
ZFP91, ZNF24, ZPR1, ZWINT

Study: PMC10319845
